# phosphatidylcholine metabolic process

Organism: Macaca mulatta
Source: Gene Ontology annotations
Aspect: biological process
Evidence codes: IBA biological aspect of ancestor; IEA electronic annotation

The chemical reactions and pathways involving phosphatidylcholines, any of a class of glycerophospholipids in which the phosphatidyl group is esterified to the hydroxyl group of choline. They are important constituents of cell membranes.

Genes annotated directly (3):
- PLA2G5 (phospholipase A2 group V): involved in, IEA; IBA
- PLA2G2F (phospholipase A2 group IIF): involved in, IBA
- ABHD3 (abhydrolase domain containing 3, phospholipase): involved in, IEA; IBA

Genes annotated directly: involved in, IBA; IEA (9):
- CETP (cholesteryl ester transfer protein)
- PLA2G2E (phospholipase A2 group IIE)
- LOC717517 (group 10 secretory phospholipase A2)
- PLA2G2D (phospholipase A2 group IID)
- PLA2G1B (phospholipase A2 group IB)
- PLA2G2C (phospholipase A2 group IIC)
- OC90 (otoconin 90)
- PLA2G15 (phospholipase A2 group XV)
- PLA2G2A (phospholipase A2 group IIA)

Genes annotated directly: involved in, IEA (8):
PCYT1A, PLA2G3, ABCA3, PLAAT1, PCYT1B, LCAT, APOA4, PON1

Further genes annotated to more specific terms (29):
APOA1 APOA2 CEPT1 CHKA CHKB CHPT1 ENPP2 GDPD3 GPAT4 LOC718510 LPCAT1 LPCAT2 LPCAT3 LPCAT4 LPGAT1 MBOAT2 MBOAT7 NR1H3 PEMT PLA2G4A PLA2G6 PLA2G7 PNPLA7 PNPLA8 SLC44A1
SLC44A2 SLC44A3 SLC44A4 SLC44A5

Identifier: GO:0046470
Synonyms: phosphatidylcholine metabolism
Parent terms: is a glycerophospholipid metabolic process
Child terms with annotated genes: phosphatidylcholine biosynthetic process (17); phosphatidylcholine catabolic process (10); phosphatidylcholine acyl-chain remodeling (10); phosphatidylethanolamine acyl-chain remodeling (6)
